Organism: Homo sapiens
Source: ChEA3 tissue library, ovary
Content: genes co-expressed with the factor in samples of this tissue

Co-expressed genes (300):
TENM4, ZNF791, ZNF844, ZNF843, PMS2P5, ATP9B, N4BP2L2, AC005086.2, INPP5B, INO80C, DRC4, MTND5P25, ZBTB8A, TYW5, ZNF124, RPL29P12, SDCBP2P1, RP5-961K14.2, YPEL2, GRAMD1C, DNAJC19P8, SLC19A4P, RP11-96J19.4, SETP1, ABCG1,
CEP112, AC108059.4, PMCHL1, KIR3DX1, ZNF761, RP4-659I19.1, ZNF506, HNRNPDLP2, RP5-849H19.2, RP11-103C3.2, ANGPTL2, RP11-262M14.2, OR4A11P, SFR1P1, CTA-326K9.1, CTB-10G5.1, CD164L2, RP11-417N10.5, RP11-511I11.1, RP1-196A12.1, SETP7, GID4, MIX23P5, SAP18P2, TAF9BP2,
CICP2, AC007064.22, RP11-679I18.4, FAM120A2P, RP11-158D2.1, RP11-609L23.2, FDPSP4, RP11-646E18.3, RPS7P12, AC002075.4, RP1-308E4.1, RPLP2P1, UBE2L4, ZNF621, HSPE1P27, RP11-419M24.1, RP11-252I14.1, RPL12P21, CDCA4P1, GSTT4, AC002310.10, RP11-336N8.2, MYOM3, TRBV5-6, GTF2IRD2,
CTD-2535L24.2, MGAT4EP, VN2R3P, EBAG9P1, TTC7B, ZNF257, RPS27P29, VN2R17P, GPR18, CBX5P1, RP5-994D16.11, RPL23AP80, ZNF558, RP11-393I2.2, OR7E100P, ST6GALNAC2P1, IRGQ, RP11-6B6.3, GPR141, CNN2P4, SLC24A4, HNRNPA3P1, OR4N1P, BNIP3P16, SERPINB13,
ACRBP, TMEM145, ZNF891, RP11-179A10.2, RP11-87O11.1, WDPCP, FAM8A4P, WBP2NL, CPXM2, CD8B2, RAD1P1, SMO, RP11-123N4.4, RP11-15J10.9, OR2V1, TBX5, GUSBP1, ZNF440, AC093106.6, RP11-313I2.5, RP11-341D18.5, RP11-9L18.2, RP11-255B23.1, KRT8P3, MTATP6P7,
SLAMF9, KRTAP5-4, RP11-114M1.3, ZNF627, BASP1P1, RALGPS2, DLEU1, NMNAT1, RP11-452G18.1, TIMELESS, TRIM52, FAM228B, KRT37, GPALPP1, DNAI4, RP13-177J6.4, OR5P4P, RP11-397J20.1, CTRL, SAG, XKR3, CCNJ, ZNF426, FRK, EDNRA,
RP11-430C1.2, WWP2, ZAR1L, RP11-702F3.2, MTND4P1, RP11-12A20.4, AC136352.3, RP11-173G21.1, RP11-582E3.4, RP11-30L15.4, RP11-491H9.3, KLHDC1, LRRC18, ZNF26, SLC39A12, KRTAP3-3, POU5F1P4, BACH2, KRTAP3-2, PNRC2P1, APCDD1, RP11-485B17.9, RPS27P23, NUTM2F, ARHGEF3,
AC090945.1, RP11-339B9.1, MC3R, GLT8D2, PCDHB9, ABCC9, PTH2R, OR8B5P, SLC4A9, ZNF490, UCN2, DRC7, COX8C, CCDC7, OGFOD1P1, TCF4, SMAD5, TATDN2P1, HM190170.1, RP11-193H5.8, RP11-34P13.16, HSFY2, GRPEL2P2, ZNF564, ISM1,
RP11-534L20.4, KRT17P3, PRR3, ZDHHC21, KRTAP16-1, ANKLE2, RP11-822E23.5, RGL3, SOD2P1, ZDHHC22, INTU, GPHB5, RP11-701H24.9, NADSYN1, RAB6C, DDHD1, SUPT3H, RP11-165N19.2, ZNF726, RP11-20I20.1, CLNS1AP1, RP6-191P20.3, LETM1P2, TCEANC2, YIPF4,
TPM3P7, CLEC2D, HOOK2, TMEM212, PDP2, ARIH1, C3orf62, AOPEP, STAG3L5P, NPAS3, ZSCAN5DP, GZMB, RNF212B, UNC93B6, DENND2C, CDKL5, LRRC57, MTATP6P24, RP11-305B6.1, ARHGAP22, KASH5, LILRA1, MARCHF2, C9orf72, TBC1D4,
RPS6KA5, ZNF423, ZNF793, AGO3, BCRP7, LY75, OLFML3, NOPCHAP1, RASEF, CMKLR1, CTD-2318O12.1, PCDHGB4, ST8SIA5, THAP9, PIGM, AC092170.1, OLFML2B, CICP26, NAV1, MORC4, RGS6, CTD-2122P11.1, AP000349.1, AP000349.2, COL5A3,
ARHGEF19, ERVFRD-3, ZNF441, MYLK4, APPL1, C4orf36, EN2, PLEKHA3, RP11-416N13.1, RP13-228J13.8, IGKV3-7, RP11-414C16.1, ZNF154, RP11-330H6.5, STAG3L2, SPDYE10, CTA-313A17.2, DUOXA1, CARD6, PAEP, TUBAP4, ZNF8, RBM41, ODCP, ZNF561

Transcription factor: ZNF439 (zinc finger protein 439)
